succinate transmembrane transporter activity
Dictyostelium discoideum, Gene Ontology annotations

Enables the transfer of succinate, the dianion of ethane dicarboxylic acid, from one side of a membrane to the other.

Identifier: GO:0015141
Parent terms: is a C4-dicarboxylate transmembrane transporter activity
Child terms with annotated genes: succinate:fumarate antiporter activity (1)
Aspect: molecular function
Evidence codes: IBA biological aspect of ancestor

Genes annotated directly (1):
- ucpC (mitochondrial 2-oxoglutarate/malate carrier protein): enables, IBA

Further genes annotated to more specific terms (1):
mcfZ
